immunodeficiency 65
Homo sapiens, Rat Genome Database disease ontology annotations

A primary immunodeficiency disease characterized by onset in early infancy of recurrent and severe viral infections, impaired cellular type I interferon response, and poor outcomes after vaccination with live attenuated vaccines that has material basis in homozygous or compound heterozygous mutation in the IRF9 gene on chromosome 14q12.

Identifier: DOID:0111978
Synonyms: IMD65; immunodeficiency 65, susceptibility to viral infections
Parent terms: is a autosomal recessive disease; is a primary immunodeficiency disease
Evidence codes: IAGP association of genotype and phenotype

Genes annotated directly (1):
- IRF9 (interferon regulatory factor 9): IAGP from ClinVar; IAGP from ClinVar PMID:25741868; IAGP from ClinVar PMID:28492532 | susceptibility, IAGP from OMIM
